Organism: Homo sapiens
Source: Enrichr library Rummagene transcription factors
Set type: gene sets mined from supplementary tables of open-access papers
Resource: https://rummagene.com/

Genes (571):
A1BG, AASDHPPT, ABCC10, ABCC5, ACO2, ACP5, ACSL1, ADAM10, ADAR, ADD1, ADIPOR2, ADRA2A, ADRB2, AGPAT3, AGPAT5, AIMP1, AIMP2, AKAP13, AKAP8L, ALDH1A2, ALDH2, ALG8, ALKBH2, AMDHD2, ANAPC7,
ANKHD1, ANKHD1-EIF4EBP3, ANKRD13D, ANKRD27, ANXA4, AP3D1, APBB1, APCDD1, APLP2, APOE, ARID5B, ARL10, ARL8A, ARMC6, ARMC9, ARMCX1, ARMCX4, ARSG, ASAH1, ASPNAT, ATAD3A, ATAD3B, ATAD3C, ATG4B, ATP1A1,
ATP5F1A, ATP5F1B, ATP6AP1, ATP6V0D1, ATP6V1B2, ATP6V1C1, ATP6V1F, ATP6V1G1, B4GALT4, B4GALT5, BAZ1A, BCL11A, BHLHE41, BICD2, BIK, BMPR2, BRI3, BYSL, C2CD3, CAB39L, CACNA1A, CAPN3, CCDC3, CCL18, CCL3,
CCL3L1, CCL3L3, CCND1, CCS, CCT6A, CD36, CD40, CD63, CDC16, CDC42, CDC42EP3, CDCA7, CDH1, CDH3, CDK2, CDKN1B, CDKN1C, CELSR1, CENPT, CES1, CES1P1, CFDP1, CHAC1, CHCHD6, CHKA,
CHST10, CHST9, CLCN6, CLPTM1, CLPTM1L, CMTM4, CNDP2, CNOT6, CORO1B, COX6C, CPNE1, CPVL, CSNK2A1, CSNK2A3, CTNNA1, CTNNB1, CTSA, CTSD, CTSF, CYCS, CYTH3, DAB2, DAPK1, DBI, DCPH1,
DCTN1, DCUN1D5, DDI2, DDX10, DDX21, DDX28, DGCR6, DGCR6L, DHRS7, DHX33, DHX37, DIP2B, DIP2C, DIPK1B, DNAAF5, DNAJB11, DNMT3A, DOCK7, DOK5, DPP3, DPP7, DSTYK, DUSP10, DYNC1H1, ECE2,
EFHD1, EGR1, EIF3A, EIF5B, ELAVL1, ELMOD3, EML4, ENO2, EPB41L3, EPHA4, ERBIN, ERC1, ERP29, ESRP1, ESS2, ETS1, EXOC3, EXOSC4, F3, FAHD1, FAM167B, FAM168A, FAM178B, FAM53B, FASTKD3,
FASTKD4, FBXO11, FBXO44, FCGRT, FEM1B, FGD4, FLAD1, FMN1, FNBP1, FNIP2, FOXF2, FXYD6, FXYD6P3, FYTTD1, G3BP2, GAB2, GAB4, GALM, GALNTL6, GAPDHS, GBA1, GFOD1, GJB1, GLA, GLMP,
GLUL, GMPPA, GNAL, GNAS, GNB4, GPAM, GPM6A, GPM6B, GPNMB, GPR143, GPR161, GPRC5B, GRB10, GREB1, GRINA, GRSF1, GTPBP4, GYPC, GZF1, HACD1, HACD3, HEBP2, HEXA, HIC2, HK2,
HMGCR, HMGCS1, HMOX2, HNRNPF, HNRNPH3, HOXC9, HPGD, HPS1, HPS4, HS1BP3, HSP90AB1, HSP90AB3P, HSP90B1, HSP90B2P, HSPA12A, HTRA3, HYCC1, ID2, IDH1, IGF2R, IL6R, ILKAP, ILRUN, IMP3, IMPDH1,
INPP4B, INTS3, IQCE, IRF4, ITPKB, JARID2, JAZF1, KCNAB2, KDM2A, KDM5C, KIF1A, KIN, KLF13, KLF6, KMT5B, KRAS, KRT27, LAMA1, LIMD2, LINS1, LMF1, LONP2, LPIN1, LRFN4, LRPPRC,
LRRC14, LRRC8D, LSS, LTO1, MAD1L1, MAP2K5, MAPK10, MARCKSL1, MBP, MC1R, MCF2L, METTL9, MGA, MIA3, MIDN, MIIP, MITF, MLANA, MMP17, MRPL15, MRPL36, MRPS5, MRPS9, MSTO1, MTDH,
MTUS1, MVD, MYO10, MYO16, MYO1D, NAA11, NAA15, NAMPT, NANOS1, NAPG, NAV2, NCALD, NCOA3, NCOA6, NDUFAF4, NDUFS7, NEU1, NFKBIE, NIN, NKAIN1, NLN, NOAZFP, NOL7, NOL8, NOLC1,
NOP16, NR4A1, NR4A3, NTAN1, NUCLEOLIN, NUDT3, NXT1, OAT, OCA2, OGFR, OLFM1, OSBPL2, OSTC, PACSIN2, PAK1IP1, PANX1, PAX3, PCMT1, PDE6D, PDK4, PDP2, PDRG1, PEPD, PES1, PFDN4,
PGK1, PGM2L1, PI4KB, PIK3CB, PINX1, PIP4K2A, PLA2G15, PLA2G4A, PLP1, PLTP, PLXNA1, PNO1, POGK, POLR1F, POLR1G, POR, POU3F1, PPARGC1B, PPFIA1, PPIA, PPIB, PPP1CA, PREPL, PRMT7, PRPF38B,
PRPF39, PSAP, PSEN2, PSMA7, PTRH1, PWP1, PYCR1, QDPR, QTRT2, RAB11FIP4, RAB1A, RAB27A, RAB29, RAB38, RAB3C, RAB5B, RAB6A, RAB6C, RAB6D, RAB7A, RAB9A, RAC3, RALYL, RAN, RANBP2,
RAP2B, RASGEF1A, RASSF3, RBM4, RBM4B, RBMS1, RCE1, RFTN1, RGS12, RGS14, RHOQ, RIDA, RIMKLB, RIOK2, RIPK4, RNF13, RNF144B, RNF4, RNMT, RP9, RPS6KB2, RPS6KC1, RRBP1, RRP1, RRP1B,
RSF1, RSRP1, RSU1, RTTN, SAT1, SCARB1, SCARF2, SCO2, SDCBP, SEC11C, SEMA6A, SEMA6D, SEPHS2, SERPINF1, SERPINI1, SETX, SGK1, SH3RF3, SHE, SHPRH, SIAH1, SINHCAF, SKP2, SLAMF7, SLC11A2,
SLC19A1, SLC1A5, SLC24A5, SLC25A33, SLC26A4, SLC27A5, SLC2A8, SLC31A1, SLC37A1, SLC38A12, SLC39A10, SLC39A6, SLC3A2, SLC45A2, SLC5A6, SLC6A17, SLC7A2, SLC7A5, SLC7A6, SLC7A8, SMARCAD1, SMG1, SNCA, SNRNP35, SNX12,
SOCS6, SORT1, SOS1, SOX4, SPG21, SPTBN1, SQLE, SQSTM1, SRSF7, SS18L1, ST3GAL6, STARD7, STEEP1, STXBP1, SULT2B1, SUPT5H, SWAP70, TAF3, TAF4, TAX1BP1, TBC1D14, TCFL5, TCTN3, TDG, TDRD12,
TFAP2A, TFEB, THAP11, THSD1, THSD7A, TIMM10, TIMM13, TIMM17A, TIMM50, TKFC, TLE1, TM9SF2, TMED9, TMEM229B, TNFRSF14, TOM1, TOMM40L, TOP1MT, TRAPPC2L, TRIB1, TRIB2, TRIM27, TRIT1, TRO, TRPM1,
TSKU, TSLIG3A, TTYH2, TTYH3, TUBA1A, TUBB2A, TXNL4A, TYR, TYRO3, TYRP1, UBTD1, UCHL1, UCK1, UCKL1, UCP2, UGCG, UGDH, ULK4, UNC5B, UPP1, USP36, USP38, USP46, USP53, UTP23,
VAC14, VAT1, VDAC2, WDFY1, WDR43, WFS1, WNT4, XPOT, YWHAZ, ZBTB24, ZEB2, ZFP36L2, ZFP90, ZHX1, ZMPSTE24, ZNF24, ZNF398, ZNF503, ZNF593, ZNF880, ZSCAN12

Gene set: PMC9314667-Table 1.xlsx-Regulons-MYC MYC
Study: PMC9314667
